Organism: Homo sapiens
Source: Enrichr library lncHUB lncRNA Co-Expression
Set type: genes whose expression correlates most with the named gene across public RNA-seq samples
Resource: https://amp.pharm.mssm.edu/lnchub/

Genes (100):
- KIF1A (kinesin family member 1A)
- IDS (iduronate 2-sulfatase)
- DISP2 (dispatched RND transporter family member 2)
- CAMKV (CaM kinase like vesicle associated)
- ST8SIA3 (ST8 alpha-N-acetyl-neuraminide alpha-2,8-sialyltransferase 3)
- DYNC1I1 (dynein cytoplasmic 1 intermediate chain 1)
- SLC6A17 (solute carrier family 6 member 17)
- KLC1 (kinesin light chain 1)
- HARBI1 (harbinger transposase derived 1)
- SLC12A5 (solute carrier family 12 member 5)
- RUNDC3A (RUN domain containing 3A)
- SVOP (SV2 related protein)
- CELF4 (CUGBP Elav-like family member 4)
- GNG3 (G protein subunit gamma 3)
- BRSK1 (BR serine/threonine kinase 1)
- KIF3C (kinesin family member 3C)
- PRKCE (protein kinase C epsilon)
- NAPB (NSF attachment protein beta)
- WDR47 (WD repeat domain 47)
- PRRT1 (proline rich transmembrane protein 1)
- GPRASP1 (G protein-coupled receptor associated sorting protein 1)
- MAPK8IP2 (mitogen-activated protein kinase 8 interacting protein 2)
- RAB3C (RAB3C, member RAS oncogene family)
- NYAP1 (neuronal tyrosine phosphorylated phosphoinositide-3-kinase adaptor 1)
- CREG2 (cellular repressor of E1A stimulated genes 2)
- MAGEE1 (MAGE family member E1)
- RFPL1 (ret finger protein like 1)
- PSD (pleckstrin and Sec7 domain containing)
- ATL1 (atlastin GTPase 1)
- NCS1 (neuronal calcium sensor 1)
- MADD (MAP kinase activating death domain)
- SYT1 (synaptotagmin 1)
- PHF24 (PHD finger protein 24)
- MYT1L (myelin transcription factor 1 like)
- CNKSR2 (connector enhancer of kinase suppressor of Ras 2)
- NCDN (neurochondrin)
- MGAT5B (alpha-1,6-mannosylglycoprotein 6-beta-N-acetylglucosaminyltransferase B)
- DLG4 (discs large MAGUK scaffold protein 4)
- TAGLN3 (transgelin 3)
- UNC13A (unc-13 homolog A)
- STXBP1 (syntaxin binding protein 1)
- DNAJC6 (DnaJ heat shock protein family (Hsp40) member C6)
- DNM1 (dynamin 1)
- SNAP25 (synaptosome associated protein 25)
- SYN2 (synapsin II)
- HPCAL4 (hippocalcin like 4)
- PHYHIP (phytanoyl-CoA 2-hydroxylase interacting protein)
- TPPP (tubulin polymerization promoting protein)
- FBXL16 (F-box and leucine rich repeat protein 16)
- NAP1L5 (nucleosome assembly protein 1 like 5)
- DIRAS1 (DIRAS family GTPase 1)
- SCAMP5 (secretory carrier membrane protein 5)
- ZNF365 (zinc finger protein 365)
- ATP1A3 (ATPase Na+/K+ transporting subunit alpha 3)
- SV2A (synaptic vesicle glycoprotein 2A)
- FRRS1L (ferric chelate reductase 1 like)
- BSN (bassoon presynaptic cytomatrix protein)
- RBFOX1 (RNA binding fox-1 homolog 1)
- SCN2B (sodium voltage-gated channel beta subunit 2)
- GPRIN1 (G protein regulated inducer of neurite outgrowth 1)
- VSNL1 (visinin like 1)
- SYNJ1 (synaptojanin 1)
- SYP (synaptophysin)
- SNCB (synuclein beta)
- SULT4A1 (sulfotransferase family 4A member 1)
- CALM1 (calmodulin 1)
- RIMS3 (regulating synaptic membrane exocytosis 3)
- CDK5R1 (cyclin dependent kinase 5 regulatory subunit 1)
- JPH4 (junctophilin 4)
- SLC8A2 (solute carrier family 8 member A2)
- SCN3B (sodium voltage-gated channel beta subunit 3)
- GABRG2 (gamma-aminobutyric acid type A receptor subunit gamma2)
- ADAM11 (ADAM metallopeptidase domain 11)
- SCN8A (sodium voltage-gated channel alpha subunit 8)
- MAP1A (microtubule associated protein 1A)
- CAMK2B (calcium/calmodulin dependent protein kinase II beta)
- SNAP91 (synaptosome associated protein 91)
- ATP6V0A1 (ATPase H+ transporting V0 subunit a1)
- OTUD7A (OTU deubiquitinase 7A)
- RAB3A (RAB3A, member RAS oncogene family)
- KCNQ5 (potassium voltage-gated channel subfamily Q member 5)
- ARHGEF9 (Cdc42 guanine nucleotide exchange factor 9)
- EFR3B (EFR3 homolog B)
- SCN2A (sodium voltage-gated channel alpha subunit 2)
- HCN1 (hyperpolarization activated cyclic nucleotide gated potassium channel 1)
- SLC4A10 (solute carrier family 4 member 10)
- CHD5 (chromodomain helicase DNA binding protein 5)
- STX1A (syntaxin 1A)
- CHN1 (chimerin 1)
- TCEAL6 (transcription elongation factor A like 6)
- CAMK2A (calcium/calmodulin dependent protein kinase II alpha)
- SYN1 (synapsin I)
- SYNGR1 (synaptogyrin 1)
- DCTN1 (dynactin subunit 1)
- FAIM2 (Fas apoptotic inhibitory molecule 2)
- SGTB (small glutamine rich tetratricopeptide repeat co-chaperone beta)
- VAMP2 (vesicle associated membrane protein 2)
- ABR (ABR activator of RhoGEF and GTPase)
- KIAA0513 (KIAA0513)
- SLC9A6 (solute carrier family 9 member A6)

Gene list: DCTN1-AS1
